Organism: Homo sapiens
Source: ChEA3 tissue library, pancreas
Content: genes co-expressed with the factor in samples of this tissue

Co-expressed genes (300):
POLK, CNTN1, RUFY3, TULP4, DOP1A, BIRC6, SLC7A14, ULK4, CTD-2554C21.2, RGS22, HERC1, ZZZ3, PALS2, MAGI2, DNAJB14, PPM1K, RIMS2, UBE3A, FAM135A, SGSM1, STXBP5L, BCLAF1, GRIA2, ZNF483, MAP3K4,
FAM169A, CLASP2, EML5, TRPM7, SFMBT1, LIN7C, ELF2, GALNT13, ZNF559, ASXL3, NRXN1, ZNF451, GOLGA8N, ZBTB41, ZNF570, MAPK10, KLHL11, SNX13, EPM2AIP1, VPS13C, FSTL5, SYNE1, TIAM1, MCPH1, PPP1R9A,
ZNF24, PEG3, PLPPR4, CADPS, DENND4C, FRRS1L, TOGARAM1, FAM135B, CALM1, ABCA5, PDE4D, RALGAPA1, RBM39, SKIC3, KIF3A, PCF11, KANSL1L, RBM23, LNPEP, RNF180, ZNF484, CDH18, JAKMIP2, NOL4, ZNF280D,
PRKAR1A, STAT4, NLGN1, HCFC2, ZBTB37, DMXL2, ICA1L, GDAP1, NEK1, DMXL1, CYLD, GRK3, LCORL, PCDH17, HMGCLL1, WDR7, PCDHAC1, ERCC6L2, MGA, BRWD1, GC, GALK2, PLA2G4C, SENP6, SPTB,
R3HCC1L, EVI5, ZNF844, ZNF148, ZDHHC21, DNAH6, SAR1B, IBTK, CEP85L, ZNF772, RP11-407N17.3, AFTPH, RGPD8, RANBP6, CSRNP3, LHFPL4, ZNF460, PDE4DIP, RGPD6, MTMR7, PAK3, HS6ST3, ZNF396, UTY, RCAN3,
DYNC1I1, FBXL5, PCM1, ATRNL1, DZIP3, POLI, GUSBP1, TTC3, ARHGAP5, ZNF439, ZNF264, EXOC8, MSANTD4, TOPORS, SVOP, NECAP1, KCNB2, FAN1, EPB41L3, SNTG1, UBR1, ZNF433, SLC4A10, SYP, MYO3A,
RAB3GAP1, RP11-1415C14.4, DYRK1A, IRAK1BP1, CERKL, UGGT2, USP15, TMED8, TMF1, DNAH7, SETX, PHF3, ZNF776, ZNF25, APC, PUS7L, ZNF418, TMEM200A, CLOCK, MAP3K15, EPC1, SLC16A9, STXBP5, SLC8A1, C1GALT1,
NBEA, GUSBP9, ANKRD36BP2, AF011889.5, ZNF491, REV1, XRN1, HECW2, FAR2P2, ARHGEF9, ARFGEF3, FNDC3A, PNMA2, CENPC, MRC1, AKAP6, ATM, ENPP2, SYT4, USP33, ZNF671, NAP1L2, GOLM2, MR1, RADX,
HSPA4L, KATNAL1, OTOGL, GPRASP1, KLHL32, ZNF525, FBXL4, HAPSTR1, HECTD2, HLCS, TTC21B, SLC7A2, FOCAD, NALCN, TVP23B, GPATCH2L, RAB21, SSTR3, KCNA5, ZFP30, PGR, PLCL2, ZNF81, CHD9, SCG5,
ST18, RASGEF1B, TMEM178B, CLK1, COG3, XIAP, DDX24, ZNF407, FER, CH17-472G23.4, TMEM132D, LRP2BP, GPR158, DCAF16, MATR3, ADGRV1, TMOD2, LCA5, THAP6, ZNF510, RELCH, ZDBF2, SEC22C, AC004945.1, MIB1,
IPPK, HYDIN, ODR4, RLIM, MCM9, FBXW7, NEBL, KDM4C, MBOAT4, TRIM23, CASD1, CACNB2, HIPK3, CREBRF, PURA, ALK, ZMYM2, ATP6V1A, PTEN, UBE2W, ZNF304, PRKCE, ZNF700, PGGT1B, FSD1L,
NAP1L3, ZXDA, NUDT3, USP45, ITPR1, SGK3, TMEM170B, CPEB4, APBB1, TRIM2, ZBTB6, PPEF2, CARF, ZNF542P, ZNF557, CACNA1D, KLHL3, SRBD1, RORA, PRSS45P, USP47, TXNDC15, RP11-723O4.6, TMX4, ZNF658

Transcription factor: ZNF441 (zinc finger protein 441)
